Set: ChIP_SMAD1_18555785
Species: Homo sapiens
Database: Harmonizome dataset ESCAPE Omics Signatures of Genes and Proteins for Stem Cells
Study: PMID:18555785
Set type: PubMedID
Association: gene-PubMedID associations by PubMedID of publication reporting gene signature
Measurement: association by data aggregation

Genes (579):
HPGD, UBB, HRH2, EIF4A2, DENND5B, MNAT1, MEOX1, AEBP2, H1-2, ANO10, TUBA1A, BFSP2, KLF2, TFAP2C, FGF17, UPP1, SHE, LIFR, CC2D1A, DLC1, GMEB2, ICAM5, TCEA1, USO1, STYXL2,
APOE, PPP2R2D, INO80, LRRC34, F2R, TXNIP, GTF2I, FXYD6, C2orf76, IFITM2, H1-1, PSEN1, PIGZ, XRCC1, NOTUM, LCAT, CTRL, RUVBL2, E2F2, SALL4, H2AC11, ADGRG5, RCC1, ANKFN1, VPREB1,
UTF1, ITPKA, PHF21A, ACTR2, H1-5, ICAM1, ZFP57, KIT, EEF1B2, SPATS1, DOK4, SYNCRIP, PHOX2B, PIK3R5, SLC20A1, YARS1, ZNF667, CSPG5, ACP7, CSNK1E, SLC71A1, CCNT2, ID3, EFHD1, H3C8,
MSANTD3, UQCR11, C10orf53, MED23, IL17RB, LEP, PAK4, SMAD7, H1-6, TSPAN14, LBH, SCN5A, MCL1, DNMT1, GNAS, CLDN3, RIF1, GSX2, NECTIN2, COL14A1, SLC25A45, PTCH2, H3C1, EP400, ADAM23,
FTL, H4C3, SPMIP9, COBL, SPAG6, H2BC11, LRRN2, HOXB13, PLPPR1, RRN3, SLC41A3, MYL6B, QKI, VCF1, SPATA4, KHDRBS1, FKBP4, F2RL2, PSMB3, PPP1R11, ZNF280B, UNC13D, MSH6, HSP90AA1, CD38,
POU5F1, NUCKS1, PCYT2, OAZ3, ESYT1, EEF2, SCYL1, ZNF335, ZBTB37, FBXO15, MCM3, TXLNG, RUNX1T1, ZNF296, SIX1, PAWR, TRIM47, ACTRT3, CLDN1, OR5AU1, LRP10, PPM1F, TNFSF12-TNFSF13, H2AC15, CPSF4L,
MFSD2B, ALG6, RNF166, FKBP10, H2BC3, PSORS1C2, CSAD, PSMB10, CSRP1, H4C2, EIF4A1, GRM4, ZNF48, TRH, GTF3C5, SSR2, CHD1, PRSS16, TBC1D25, LIME1, THTPA, CRMP1, GLS2, LRRC2, TBX3,
ZGPAT, SAMD7, TRIM38, DMTN, PITPNM3, ZNFX1, SLC2A1, SLC31A2, SMAD6, NOL3, TIGD2, CDC25C, AP3S1, DSE, H4C4, C9orf152, CD68, RBM14, BARX2, H2BC12, TSPYL1, FHOD1, MTMR12, OR2H2, SHLD2,
RHOF, ANP32A, SYT9, DNAJB3P, MRPL39, VWA3B, ALKBH4, BAX, TRIM60, JARID2, CRIPTO, TXNL4A, PHC1, ZNF638, CHKA, RAPGEF1, PROM1, PUS1, PIGB, ITFG2, ECSCR, FAM124B, ENDOG, NMS, ELAVL4,
CCDC102A, TCF3, CKAP4, INSM1, PAQR7, H2AC4, ADIPOQ, RAB14, ITGA9, DUS2, SCHIP1, LRRC52, TP53, DGKE, IMMP2L, CENPL, H2AC12, GJC1, MAP1S, TCP11L2, KRTAP13-1, SIRT7, OTX2, SHANK3, SLC25A16,
WDR20, GTF3C3, APOC1, MAPK9, H3C3, IFNAR2, RRAGD, GLYCTK, H1-3, ARPP19, CERS6, RPL7L1, FREM2, LYRM1, H4C12, PON2, GJA1, DCUN1D3, SLC39A14, MYCN, H3C11, TMEM131, ESRRB, B3GNT2, NDUFAF1,
RIC8B, IFITM1, RPGRIP1, GATA1, RAB6B, TWF2, CLCN6, SGK1, HNRNPAB, TRIM71, GCSH, ATG4C, MND1, ASPSCR1, BCAS2, MAFG, PIAS3, LEF1, GLOD5, ZFP36L1, EPS8, GADD45G, SLC25A5, TXNDC17, PTCRA,
RBPJ, WRAP53, FGFR2, PYCR1, KDM1A, ARL15, ZDHHC18, ATP11B, PORCN, GOT1L1, REL, ORC5, PKD2, H3-3B, LEMD1, SAT2, URI1, B3GNT7, CCDC87, STMN1, CHKB, G3BP2, ADNP, FUBP3, HSF4,
UBXN2A, RPL41, DDIT4, H4C9, SLC2A3, ZNF771, NONO, PLEKHG4, ANKRD34A, IRF2BPL, EHF, NFKBIA, KDM3B, ZNF740, CDKN1B, KIF21A, RCOR2, DDC, SPEN, FBXL8, CGNL1, PPIA, CELF3, HAP1, NUDT4,
COX8A, RBSN, TMEFF1, AGTRAP, DOCK7, TEC, ADAMTS14, PSMD12, RESF1, TSC1, PLSCR1, ATP9A, UBE2Z, ATP1B1, AUNIP, ITPRID1, SLC7A7, SLC15A1, C16orf46, TUBA1C, ARRDC2, PEX6, GPR19, SLC17A2, CBFA2T2,
APLN, SPP1, GLUD1, NTN1, DAPK3, FBXO5, HS6ST1, SLC17A9, THBS2, RAB42, GID8, KLC4, MIP, ZFP1, HSP90AB1, EPOP, TOP3B, RD3, KLF9, TMEM81, NR5A2, DNAH14, RAB25, MMP20, FBXL9P,
KIF5B, SMIM8, GSN, A3GALT2, ADGRE5, WASF2, RMND5B, SLC25A4, JAM2, CLDN4, GALK1, MEA1, CDSN, H2BC17, SENP3, MYBL2, ZBTB45, RBBP5, TRNAU1AP, LEKR1, C17orf67, CASQ2, TDH, POLR1H, ZMAT5,
FNBP1, TPD52, POLR1F, BTN2A2, TLNRD1, MBD3, ENC1, PECAM1, BACH1, SPC24, ANKLE2, EGR1, ZNF563, PAQR8, NXPH3, UBA5, MORC1, CDT1, ENPP3, REEP3, RPS6KC1, CMKLR2, ZNF219, MICAL1, SLC9A9,
GRHL3, ZIC3, ARHGEF18, ICAM4, KLHDC3, TOMM40, TMEM263, ARHGEF2, MPDU1, VNN3P, ASCC1, HTR5A, ZNF780A, HEXB, BCLAF1, TBC1D13, ETL4, DNA2, SETD1B, TFCP2L1, FAM3D, PLEKHG6, MTHFD1L, ANKRD35, NKX6-1,
MREG, TUBB2A, MB, H4C8, MAP4K4, FBLIM1, IL6ST, BBS1, ACSL1, KLF13, TMEM108, MBTPS2, MTDH, MRPL9, H4C6, TRIP12, EFNB3, PPP1R21, XPNPEP2, MS4A1, SOCS3, ZFHX2, ARSA, CCDC124, F13B,
TMEM37, NCOR1, NTMT1, UNK, CEL, PHAF1, F2RL1, CIPC, CD300E, LRRIQ4, MLLT6, GEMIN7, MRPL47, GPA33, ROCK2, HPCA, TMEM154, ZMIZ2, ZBED4, ZC3H11A, EIF4EBP1, S1PR2, SLAIN2, PTCH1, KRTAP13-2,
CD2BP2, SOX2, MRPL51, ADRB3, ACP6, PPP6C, CHIC2, TMEM270, TRIM28, GPX4, DRC5, SRL, ALDH1B1, ZDHHC12, INA, IFITM5, GLI2, HAS2, ZFP37, FSCN1, PITHD1, DIDO1, OSBPL10, MMP9, DUOXA1,
TAF5, PAXIP1, SULF2, KIFC3, POU4F2, ANKRD6, TMEM184B, TEAD1, PML, BTBD9, RBMX, SLC12A4, HNRNPR, KHDC3L, MTCL1, UQCR10, CDC42EP3, PDGFC, CHEK2, CFAP206, DNAH2, GAN, GET4, PTMA, MACROH2A2,
NODAL, ULK1, TRMT13, MKRN1
